# congenital myopathy 16

Organism: Homo sapiens
Source: Alliance of Genome Resources disease annotations
Evidence codes: IAGP association of genotype and phenotype; IEA electronic annotation

A congenital myopathy that is characterized by onset of hypotonia and tremor in infancy and that has material basis in heterozygous mutation in the MYBPC1 gene on chromosome 12q23. Patients have mildly delayed walking, unsteady gait, proximal muscle weakness, and a high-frequency tremor of the limbs.

Associated genes (1):
- MYBPC1 (myosin binding protein C1): implicated, IAGP | implicated via orthology, IEA based on Mybpc1 (Mmu)

Identifier: DOID:0081348
Synonyms: CMYO16; CMYP16; Congenital Myopathy with Tremor; myogenic tremor; MYOTREM
Parent terms: is a autosomal dominant disease; is a congenital myopathy; is a Tremor
